# Racefenicol

Organism: Homo sapiens
Source: DSigDB
Evidence: PubChem bioassay activity

Targets (1):
- TDP1 (tyrosyl-DNA phosphodiesterase 1): Potency 1.636 uM
